# chromaffin granule

Organism: Danio rerio
Source: Gene Ontology annotations
Aspect: cellular component
Evidence codes: IBA biological aspect of ancestor

Specialized secretory vesicle found in the cells of adrenal glands and various other organs, which is concerned with the synthesis, storage, metabolism, and secretion of epinephrine and norepinephrine.

Genes annotated directly (1):
- chga (chromogranin A): is active in, IBA

Further genes annotated to more specific terms (9):
cyb561 dnajc5ab slc17a9a syt1a syt2a syt2b syt5a syt5b syt8

Identifier: GO:0042583
Parent terms: is a secretory granule
Child terms with annotated genes: chromaffin granule membrane (9)
